Organism: Canis lupus familiaris
Source: Gene Ontology annotations
Aspect: biological process
Evidence codes: IBA biological aspect of ancestor; IEA electronic annotation; ISS sequence or structural similarity

Genes annotated directly (4):
- GUCY1B1 (guanylate cyclase 1 soluble subunit beta 1): involved in, ISS; IEA
- NOS1 (nitric oxide synthase 1): involved in, IBA
- NOS2 (nitric oxide synthase 2): involved in, IBA
- NOS3 (nitric oxide synthase 3): involved in, IBA

Genes annotated directly: involved in, IEA (4):
GUCY1A1, APOE, CD36, INS

GO term: nitric oxide-cGMP-mediated signaling
An intracellular signaling cassette in which the signal is passed on within the cell by nitric oxide (NO) activating soluble guanylyl cyclase (sGC). Includes synthesis of nitric oxide, guanylyl cyclase activity, and downstream effectors that further transmit the signal within the cell following activation by cGMP.
Identifier: GO:0038060
Synonyms: canonical nitric oxide signaling; classical nitric oxide signaling; nitric oxide-cGMP-mediated signal transduction; nitric oxide-cGMP-mediated signaling pathway; nitric oxide-cGMP-mediated signalling pathway; NO-cGMP signaling pathway
Parent terms: is a intracellular signaling cassette
